# acetyl-CoA C-acyltransferase activity

Organism: Xenopus tropicalis
Source: Gene Ontology annotations
Aspect: molecular function
Evidence codes: IBA biological aspect of ancestor; IEA electronic annotation

Catalysis of the reaction: acyl-CoA + acetyl-CoA = CoA + 3-oxoacyl-CoA.

Genes annotated directly (4):
- acaa1 (acetyl-CoA acyltransferase 1): enables, IEA; IBA
- hadhb (hydroxyacyl-CoA dehydrogenase trifunctional multienzyme complex subunit beta): enables, IEA
- acaa2 (acetyl-CoA acyltransferase 2): enables, IEA
- scp2 (sterol carrier protein 2): enables, IEA

Further genes annotated to more specific terms (2):
- acat2 (acetyl-CoA acetyltransferase 2)
- acat1 (acetyl-CoA acetyltransferase 1)

Identifier: GO:0003988
Synonyms: 2-keto-acyl thiolase activity; 3-ketoacyl coenzyme A thiolase activity; 3-ketoacyl-CoA thiolase activity; 3-ketothiolase activity; acetoacetyl-CoA beta-ketothiolase activity; acetyl-CoA acyltransferase activity
Parent terms: is a acyltransferase activity, transferring groups other than amino-acyl groups
Child terms with annotated genes: acetyl-CoA C-acetyltransferase activity (5)
